Organism: Homo sapiens
Source: Enrichr library Elsevier Pathway Collection
Set type: genes taking part in a curated pathway
Resource: http://www.transgene.ru/disease-pathways/

Genes (30):
NCOR1, NCOR2, TP53, NCOA1, ALB, C1D, GSN, NCOA2, THRA, DIO1, CCND1, CYP7A1, SLC16A2, SERPINA7, DIO3, THRB, PTTG1, NCOA3, DIO2, TTR, NR2F6, HR, SLCO1C1, VDR, PPARG,
NRIP1, MED1, NR1H3, PPARGC1A, CTNNB1

Set: Thyroid Hormones Common Genomic Effects in Hyperthyroidism
